Respiratory Hypersensitivity
Homo sapiens, Comparative Toxicogenomics Database

Identifier: MESH:D012130

Marker or mechanism genes (27):
- CCL11 (C-C motif chemokine ligand 11): PMID 17085522
- CLDN5 (claudin 5): PMID 30608172
- MT2A (metallothionein 2A): PMID 17085522
- VEGFA (vascular endothelial growth factor A): PMID 30608172
- TNF (tumor necrosis factor): PMID 18394133
- SLC30A4 (solute carrier family 30 member 4): PMID 17085522
- SERPINE1 (serpin family E member 1): PMID 24211530
- PTPN6 (protein tyrosine phosphatase non-receptor type 6): PMID 18441283
- SLC39A4 (solute carrier family 39 member 4): PMID 17085522
- CCL6: PMID 17085522
- IL15 (interleukin 15): PMID 18394133
- CCL8 (C-C motif chemokine ligand 8): PMID 17085522
- OVA: PMID 32284261
- HRH1 (histamine receptor H1): PMID 12095164
- SLC39A14 (solute carrier family 39 member 14): PMID 17085522
- HSPA5 (heat shock protein family A (Hsp70) member 5): PMID 24211530
- OVAAL (ovarian adenocarcinoma amplified long non-coding RNA): PMID 28935613, 29758289, 32446102
- ETF1 (eukaryotic translation termination factor 1): PMID 35910793
- UPP1 (uridine phosphorylase 1): PMID 24211530
- TLR4 (toll like receptor 4): PMID 10835634
- CCR3 (C-C motif chemokine receptor 3): PMID 20022477
- SLC39A1 (solute carrier family 39 member 1): PMID 17085522
- IL6 (interleukin 6): PMID 18394133
- CLDN4 (claudin 4): PMID 30608172
- CCL9: PMID 17085522
- IL4 (interleukin 4): PMID 18394133
- MT1: PMID 17085522

Therapeutic target genes (2):
- CXCL1 (C-X-C motif chemokine ligand 1): PMID 23056391
- TSLP (thymic stromal lymphopoietin): PMID 28329851
